# Popov-Chang syndrome

Organism: Danio rerio
Source: Alliance of Genome Resources disease annotations
Evidence codes: IEA electronic annotation

An autosomal dominant intellectual developmental disorder characterized by global developmental delay and impaired intellectual development with poor or absent speech that has material basis in heterozygous mutation in the YWHAZ gene on chromosome 8q22.

Associated genes (2):
- ywhabl (tyrosine 3-monooxygenase/tryptophan 5-monooxygenase activation protein, beta polypeptide like): implicated via orthology, IEA based on YWHAZ (Hsa)
- ywhaz (tyrosine 3-monooxygenase/tryptophan 5-monooxygenase activation protein, zeta polypeptide): implicated via orthology, IEA based on YWHAZ (Hsa)

Identifier: DOID:0070709
Synonyms: NEDISDF; neurodevelopmental disorder with impaired speech and dysmorphic features; POPCHAS
Parent terms: is a autosomal dominant intellectual developmental disorder; is a speech disorder
